# thermoception

Organism: Xenopus tropicalis
Source: Gene Ontology annotations
Aspect: biological process
Evidence codes: IBA biological aspect of ancestor

The series of events required for an organism to receive a temperature stimulus, convert it to a molecular signal, and recognize and characterize the signal. Thermoception in larger animals is mainly done in the skin; mammals have at least two types of sensor, for detecting heat (temperatures above body temperature) and cold (temperatures below body temperature).

Genes annotated directly (1):
- trpm8 (transient receptor potential cation channel, subfamily M, member 8): involved in, IBA

Identifier: GO:0050955
Synonyms: thermoreception
Parent terms: is a sensory perception of temperature stimulus
